Compound: Kinome_1056
Species: Homo sapiens
Database: DSigDB
Evidence: kinase inhibitor profiling, Roche panel

Targets (6):
- CDK5 (cyclin dependent kinase 5): Ki 10.0 nM
- DYRK1B (dual specificity tyrosine phosphorylation regulated kinase 1B): Ki 5.01187 nM
- GSK3B (glycogen synthase kinase 3 beta): Ki 1.99526 nM
- GSK3A (glycogen synthase kinase 3 alpha): Ki 3.98107 nM
- CLK4 (CDC like kinase 4): Ki 10.0 nM
- CDC7 (cell division cycle 7): Ki 3.16228 nM
